Disease: developmental and epileptic encephalopathy 69
Species: Xenopus laevis
Database: Alliance of Genome Resources disease annotations
Description: A developmental and epileptic encephalopathy characterized by early-onset refractory seizures, hypotonia, and profoundly impaired development that has material basis in heterozygous mutation in the CACNA1E gene on chromosome 1q25.3.
Identifier: DOID:0112205
Synonyms: CACNA1E-RELATED CONDITION; DEE69; early infantile epileptic encephalopathy 69; EIEE69
Parent terms: is a early infantile epileptic encephalopathy; is a autosomal dominant disease; is a developmental and epileptic encephalopathy
Evidence codes: IEA electronic annotation

Associated genes (2):
- cacna1e.L (calcium channel, voltage-dependent, R type, alpha 1E subunit L homeolog): implicated via orthology, IEA based on CACNA1E (Hsa)
- cacna1e.S (calcium channel, voltage-dependent, R type, alpha 1E subunit S homeolog): implicated via orthology, IEA based on CACNA1E (Hsa)
